GO term: stretch-activated, monoatomic cation-selective, calcium channel activity
Species: Aspergillus nidulans FGSC A4
Database: Gene Ontology annotations
Description: Enables the transmembrane transfer of a calcium ion by a channel that opens in response to a mechanical stress in the form of stretching.
Identifier: GO:0015275
Parent terms: is a calcium channel activity; is a mechanosensitive monoatomic cation channel activity
Aspect: molecular function
Evidence codes: IBA biological aspect of ancestor; IEA electronic annotation

Genes annotated directly (2):
- ANIA_07571 (Mechanosensitive ion channel family): enables, IBA; IEA
- ANIA_06053 (serine/threonine protein kinase): enables, IBA
